Organism: Mus musculus
Source: MSigDB 2026.2.Mm, Mammalian Phenotype Ontology

Members (8):
- Cyp19a1 (cytochrome P450, family 19, subfamily a, polypeptide 1)
- Fshr (follicle stimulating hormone receptor)
- Inhba (inhibin beta-A)
- Tbx3 (T-box 3)
- Trp63 (transformation related protein 63)
- Efnb2 (ephrin B2)
- Gata5 (GATA binding protein 5)
- Chd7 (chromodomain helicase DNA binding protein 7)

Gene set: MP_ABNORMAL_CLITORIS_MORPHOLOGY
any structural anomaly of the small, erectile body located at the anterior end of the vulva
Exact source: MP:0003127
